# circ-ZEB1.33

Organism: Homo sapiens
Source: miEAA, NPInter mature

microRNAs (1):
hsa-miR-200a-5p
